Organism: Homo sapiens
Source: GTRD 20.06
Method: at least one ChIP-seq meta-cluster of the factor in the promoter, -1000 to +100 bp from the transcription start site

Bound genes (20):
ENSG00000263453, HOMEZ, ALAS1, FOXK1, TXNIP, ATP5MC1, ENSG00000283635, POR, GTF2IP12, AC068675.1, ENSG00000267148, CWC25, ENSG00000245958, UBC, TRIB1, PER2, CNOT10, HGD, MIR4727, COL6A3

Factor: ATM (ATM serine/threonine kinase)
